lamellar body membrane
Mus musculus, Gene Ontology annotations

The lipid bilayer surrounding a lamellar body. A lamellar body is a membrane-bounded organelle, specialized for the storage and secretion of various substances (surfactant phospholipids, glycoproteins and acid phosphates) which are arranged in the form of tightly packed, concentric, membrane sheets or lamellae. Has some similar properties to, but is distinct from, a lysosome.

Identifier: GO:0097232
Parent terms: is a secretory granule membrane; part of lamellar body
Child terms with annotated genes: alveolar lamellar body membrane (3); epidermal lamellar body membrane (1)
Aspect: cellular component
Evidence codes: IEA electronic annotation; ISO sequence orthology

Genes annotated directly (1):
- Abca3 (ATP-binding cassette, sub-family A member 3): located in, IEA; ISO

Further genes annotated to more specific terms (3):
- Abca12 (ATP-binding cassette, sub-family A member 12)
- Lamp3 (lysosomal-associated membrane protein 3)
- Tmem63b (transmembrane protein 63b)
